# Airway Smooth Muscle Cell High Rate Proliferation

Organism: Homo sapiens
Source: Enrichr library Elsevier Pathway Collection
Set type: genes taking part in a curated pathway
Resource: http://www.transgene.ru/disease-pathways/

Genes (54):
- JAK1 (Janus kinase 1)
- EDNRA (endothelin receptor type A)
- PDPK1 (3-phosphoinositide dependent protein kinase 1)
- EGR1 (early growth response 1)
- FGF2 (fibroblast growth factor 2)
- CTF1 (cardiotrophin 1)
- IL11 (interleukin 11)
- IRS1 (insulin receptor substrate 1)
- IL6ST (interleukin 6 cytokine family signal transducer)
- STAT5A (signal transducer and activator of transcription 5A)
- JUN (Jun proto-oncogene, AP-1 transcription factor subunit)
- EDN1 (endothelin 1)
- PLCB1 (phospholipase C beta 1)
- TYK2 (tyrosine kinase 2)
- PTK2B (protein tyrosine kinase 2 beta)
- VAV2 (vav guanine nucleotide exchange factor 2)
- GNAQ (G protein subunit alpha q)
- IGF1 (insulin like growth factor 1)
- IL6R (interleukin 6 receptor)
- AKT1 (AKT serine/threonine kinase 1)
- RAF1 (Raf-1 proto-oncogene, serine/threonine kinase)
- SP1 (Sp1 transcription factor)
- SOS1 (SOS Ras/Rac guanine nucleotide exchange factor 1)
- MAPK1 (mitogen-activated protein kinase 1)
- CDC42 (cell division cycle 42)
- EDNRB (endothelin receptor type B)
- LIFR (LIF receptor subunit alpha)
- SRC (SRC proto-oncogene, non-receptor tyrosine kinase)
- ITPR1 (inositol 1,4,5-trisphosphate receptor type 1)
- CCND1 (cyclin D1)
- LAMA1 (laminin subunit alpha 1)
- FOS (Fos proto-oncogene, AP-1 transcription factor subunit)
- GNA11 (G protein subunit alpha 11)
- MAP2K2 (mitogen-activated protein kinase kinase 2)
- MAPK3 (mitogen-activated protein kinase 3)
- FN1 (fibronectin 1)
- PDGFRA (platelet derived growth factor receptor alpha)
- JAK2 (Janus kinase 2)
- STAT3 (signal transducer and activator of transcription 3)
- HRAS (HRas proto-oncogene, GTPase)
- GSK3B (glycogen synthase kinase 3 beta)
- IL6 (interleukin 6)
- MAP3K1 (mitogen-activated protein kinase kinase kinase 1)
- RASGRP1 (RAS guanyl releasing protein 1)
- RASGRF1 (Ras protein specific guanine nucleotide releasing factor 1)
- SHC1 (SHC adaptor protein 1)
- PDGFRB (platelet derived growth factor receptor beta)
- MAP2K1 (mitogen-activated protein kinase kinase 1)
- IL11RA (interleukin 11 receptor subunit alpha)
- MYC (MYC proto-oncogene, bHLH transcription factor)
- IGF1R (insulin like growth factor 1 receptor)
- PDGFA (platelet derived growth factor subunit A)
- FGFR1 (fibroblast growth factor receptor 1)
- GRB2 (growth factor receptor bound protein 2)
